DOT1L (DOT1 like histone lysine methyltransferase)
Homo sapiens, ChEA3 tissue library, other lower GI

Content: genes co-expressed with the factor in samples of this tissue

Co-expressed genes (300):
CEP170B, MGAT4B, DGKQ, PLCB3, DGKZ, GRAMD4, MYO15B, NHSL3, CAPN15, MICALL2, GNA11, GAK, HECTD3, MINK1, MYO18A, ZER1, GBA2, ANO9, TNFRSF14, FBRSL1, EFHD2, ZBTB7B, GRK2, LMTK1, EHBP1L1,
AKAP17A, DGAT1, MIB2, OGDH, PRKCD, SBF1, SRC, KLF13, PLEC, ITPR3, AMN, MMP15, ARHGEF18, TSNARE1, TPRN, CYP27A1, ACO2, ARHGAP27, ACSS1, SYNPO, GUCD1, CHMP4B, NLRP6, NADSYN1, TRAPPC14,
MISP, EPS8L3, ANPEP, PRAG1, MYH14, ENGASE, CDHR5, SMPD3, PGGHG, SLC6A7, SLC12A7, PLEKHG6, PRAP1, KHK, DHX38, DHRS11, PTPRH, FHIP1B, PTPRF, CDHR2, MUS81, STK11, RAPGEFL1, SDF4, MYO7B,
HDGF, CHAD, ST14, ABR, NHERF1, TMEM94, CARD10, MFN2, MOGAT2, CTSZ, SLC22A23, PCNX3, IL17RE, REPIN1, FLII, PDXK, PCK2, LRP5, EPS8L2, STAT6, INAVA, DVL1, DAB2IP, VILL, LASP1,
ACOX2, CAMK2G, ABHD17A, MYO1A, CES2, ARAP1, SDHA, PHRF1, CDX2, CERK, NDRG1, ARHGEF1, ARHGEF16, SH3BP5L, GNB1, SCAMP5, VASP, EFNA2, CGN, ENTPD6, ACAP3, PFKFB4, RP11-958N24.1, WDR1, LENG8,
SACK1E, CMIP, CDC42BPG, MLXIPL, TAOK2, PLEKHA7, EXOC3L4, NBEAL2, TM6SF2, PKD1P1, RXRA, CDC42EP5, DLST, SFXN3, MOGS, RETSAT, SLC39A5, TMEM150B, KIF1C, LGALS4, WWP2, CAMKK2, ACSS2, AC009014.3, USP19,
EXOC3, PXN, CDK18, AOC1, GRB2, FBRS, NGEF, ANKRD9, CRAT, HCN3, SLC9A3, MAN2C1, PHGR1, RPS6KA1, PFKL, ACE, ATP1A1, RNPEP, LEMD2, DOK4, ILRUN, URAD, SEMA3B, DCAF11, KCNK5,
CSNK1G2, INPP5J, VDR, RNF44, REEP6, HADHA, AKAP1, FCGRT, SNRNP70, UBA7, SLC16A5, NR1I2, PFN1, P4HB, SOWAHA, TMEM253, LPCAT4, ANAPC2, ZZEF1, MNX1, NHERF4, CAMSAP3, AQP12A, MTMR11, RALGDS,
SREBF1, USH1C, SLC26A6, TRIM14, MMP28, MIGA2, SLC26A1, ZNF444P1, PPP1R12C, MAU2, YBX2, TKFC, TMEM164, KCNQ4, BCAR1, DENND4B, CALM3, TPRG1L, CLDN15, SMG5, MAPK3, SLC25A5, DQX1, PTK2B, MAST3,
KIFC2, AC007325.2, MAFK, AMDHD2, MAPKAPK2, CHP2, PIK3C2B, GPD1, MVP, U2AF2, MAPK13, CPSF1, PEPD, FBP1, TTC7A, MUC3A, DNAJC5, MAP3K11, DPEP1, CRYL1, C1orf115, CHRM4, BCL2L2, SLC5A9, GPA33,
DNM2, ERBB2, TRAF4, GPRIN2, DHX16, C2CD2L, AGPAT3, AKT1, BRD1, PRR15L, DNASE1, KIAA2013, ULK3, SLC6A19, CARMIL3, GATA5, MYO1D, CTD-2085J24.5, INTS1, EPN1, PPP2R5D, ARHGAP4, SPNS2, SLC45A3, ZC3H7B,
ITGA7, FLCN, OSBPL7, HNRNPUL2-BSCL2, RAPGEF1, VIL1, PHYKPL, SENP3, ZNF219, BAHCC1, HES4, ALS2CL, TMPRSS2, AQP7, ATXN2L, VAV2, HNRNPL, ARRB2, CORO7, SMIM24, NUCB1, CNOT12, BEGAIN, IL11RA, TRIM3
